Transcription factor: MBD6 (methyl-CpG binding domain protein 6)
Species: Homo sapiens
Database: ChEA3 tissue library, hematopoietic
Content: genes co-expressed with the factor in samples of this tissue

Co-expressed genes (300):
PNPLA2, CHMP4B, ARHGAP33, FBRS, GRK2, ANAPC2, INPPL1, PBX2, ARHGEF1, CCDC88B, SPI1, MARK2, SUN2, FMNL1, LRCH4, CLASRP, NBEAL2, GMIP, GRK6, DGKZ, DCAF15, SRRM2, EFHD2, CIC, WAS,
TSC22D4, HDAC10, CLCN7, ZBTB7B, PPP1R9B, NDOR1, EHBP1L1, ATXN2L, ARL8A, PPP1R12C, RASGRP2, PRR12, ARHGAP4, LTB4R2, PGAP6, ARRB2, BRD2, PARP10, MYH9, FURIN, UBALD1, REXO1, ATXN7L3, RAB5C, ZYX,
AP5B1, DDX39B, NEURL4, ARAP1, RNF166, WDTC1, ARHGAP45, ZNF865, PPP1R15A, SLC75A1, SF1, SBNO2, TMEM259, USF2, APOBR, ELF4, RALY, HNRNPL, CICP14, PLEKHM2, DNM2, HNRNPUL1, MIDN, KMT2D, LENG8,
LMF2, MID1IP1, GNAI2, MYO1F, NPEPL1, PREX1, SH3BP1, AC093162.5, TEPSIN, ARHGEF2, JUNB, ARHGDIA, MAPK8IP3, SSH3, CORO1A, MYO15B, RP11-1212A22.1, RP11-958N24.1, STAC3, MEF2D, BAG6, SF3A2, ATG16L2, ZNF316, GSK3A,
RASAL3, TELO2, GNB2, MAN2B1, GRINA, ABHD17A, PKD1P1, RIN3, NCOR2, FLNA, VSIR, ACADVL, SIPA1, PRRC2A, TCIRG1, CARD9, CTSZ, PTK2B, TRAPPC14, MCL1, CNOT3, HLA-B, KCNAB2, SH3BP5L, FZR1,
MYO9B, CHD3, PLXNB2, NADK, IER2, CYBA, ZMIZ2, ACIN1, H1-10, KLF16, PKN1, DNAJB2, PPP6R1, ITGAM, WASH5P, CHPF2, ACAP3, PLCB2, PNPLA6, HK3, OGFR, LASP1, RP5-966M1.6, IMPDH1, AKT1,
TGOLN2, ZC3H3, KLF13, RAB35, HLA-C, IRS2, NOP53, TYK2, ABCA7, ZNF598, FLII, GRN, PITPNM1, ISY1-RAB43, SLC38A10, PCBP1, INTS1, RAB44, SART1, ULK1, CSNK1G2, KDM5C, OSBPL5, HNRNPUL2-BSCL2, LAMP1,
CAMTA2, PCNX3, POLR2A, TLE5, PLPPR2, INO80E, ITGB2, TBC1D9B, CITED2, ZFAND3, U2AF2, STIMATE-MUSTN1, KIFC2, USP19, SIRPA, RARA, SYNGAP1, OS9, MRTFA, RP3-431A14.4, ERF, UNC13D, TPP1, FOSL2, DNAJC5,
TNK2, SCYL1, UNC93B1, MAPKAPK2, SLC6A6, APH1A, CAPN1, LSM14B, DLG4, MTA1, MAP3K11, RAB40C, VASP, CSK, ABTB1, PPP1R18, ZDHHC8, CAPN15, PTPN23, CDKN1B, ZFP36, MAZ, FUT4, SNRNP70, CSRNP1,
RNPEPL1, SBF1, FRAT1, PRAM1, ARFGAP1, NUMA1, TRAF7, FOXO4, JUN, CPSF1, STAT6, VIM, LIMD2, CBX4, YKT6, PRR14, TRIB1, EHD1, PER1, KLF6, STRN4, KHNYN, ADAM8, GAA, STX11,
RAPGEF1, ARHGAP30, MLLT6, HSF1, RNF44, MAP7D1, RGL2, ACTN4, EMB, SCAF1, HLA-A, PIEZO1, JUND, BTG1, GNB1, GAS7, DENND4B, ATF6B, DUSP1, TGFB1, CTC-281F24.5, MYO1G, ABHD16B, PHF1, CMIP,
SH2B1, KDM2A, FBXL19, DPP7, NELFB, ZC3H12A, FBRSL1, GTPBP1, RHOT2, NFAM1, HDGF, TLN1, MYO18A, ZNF768, SF3A1, AC000078.5, SH3GLB2, UBALD2, POM121, MAF1, FOSB, CSF3R, AZU1, PFKL, PI4KA
